# mesenchymal cell proliferation involved in lung development

Organism: Homo sapiens
Source: Gene Ontology annotations
Aspect: biological process
Evidence codes: IEA electronic annotation; ISS sequence or structural similarity

The multiplication or reproduction of cells, resulting in the expansion of a mesenchymal cell population that contributes to the progression of the lung over time. A mesenchymal cell is a cell that normally gives rise to other cells that are organized as three-dimensional masses, rather than sheets.

Genes annotated directly (2):
- FGFR2 (fibroblast growth factor receptor 2): involved in, ISS
- TBX2 (T-box transcription factor 2): involved in, IEA

Identifier: GO:0060916
Parent terms: is a mesenchymal cell proliferation; part of lung development
